Organism: Sus scrofa
Source: Gene Ontology annotations
Aspect: biological process
Evidence codes: IBA biological aspect of ancestor; IEA electronic annotation

Genes annotated directly (3):
- ANKRD53 (ankyrin repeat domain 53): involved in, IBA; IEA
- CDCA8 (cell division cycle associated 8): involved in, IBA; IEA
- SPDL1 (spindle apparatus coiled-coil protein 1): involved in, IBA; IEA

Genes annotated directly: involved in, IEA (29):
CHMP6, CHMP2A, KIF22, SKA3, EML4, KIF18A, KPNB1, CEP192, NUP62, BECN1, VPS4B, CCDC66, CHMP2B, VPS4A, KIF14, RRS1, KIF2C, NUDC, CENPE, ZW10, CHMP5, SKA1, CHMP4A, SKA2, RAB11A,
CHMP1A, KIFC1, CDC23, CUL3

Genes annotated directly: involved in, IBA (9):
A0A287B5T7 A0A287BKF7 A0A4X1U928 A0A8W4FKF4 A0A8W4FM65 CENPA F2Z5K9 H3-3A PSRC1

Further genes annotated to more specific terms (7):
AURKB MAD1L1 MIS12 CENPC NDC80 NUF2 CDT1

GO term: mitotic metaphase chromosome alignment
A chromosome localization process whereby chromosomes are positioned in a specific order and orientation at the metaphase plate (spindle equator), during mitotic chromosome segregation. This alignment ensures that each daughter cell will receive the correct number of chromosomes during cell division.
Identifier: GO:0007080
Parent terms: is a metaphase chromosome alignment; is a mitotic cell cycle process; part of mitotic sister chromatid segregation
Child terms with annotated genes: attachment of mitotic spindle microtubules to kinetochore (13); microtubule plus-end directed mitotic chromosome migration (1); repair of mitotic kinetochore microtubule attachment defect (1)
